Organism: Homo sapiens
Source: Enrichr library DisGeNET
Set type: genes associated with a disease
Resource: https://www.disgenet.org

Genes (27):
- MAPK3 (mitogen-activated protein kinase 3)
- IL1RN (interleukin 1 receptor antagonist)
- ITK (IL2 inducible T cell kinase)
- MIR20B (microRNA 20b)
- TICAM1 (TIR domain containing adaptor molecule 1)
- IFNA1 (interferon alpha 1)
- CCL2 (C-C motif chemokine ligand 2)
- IFNA13 (interferon alpha 13)
- ZNF148 (zinc finger protein 148)
- SLC17A5 (solute carrier family 17 member 5)
- THBS2 (thrombospondin 2)
- FSD1L (fibronectin type III and SPRY domain containing 1 like)
- TRIM69 (tripartite motif containing 69)
- FSD1 (fibronectin type III and SPRY domain containing 1)
- CCR2 (C-C motif chemokine receptor 2)
- IFNA2 (interferon alpha 2)
- MIR155 (microRNA 155)
- GAB1 (GRB2 associated binding protein 1)
- HMOX1 (heme oxygenase 1)
- NPPA (natriuretic peptide A)
- MIR146B (microRNA 146b)
- IRF9 (interferon regulatory factor 9)
- TNF (tumor necrosis factor)
- IL18 (interleukin 18)
- IL6 (interleukin 6)
- TNNI3 (troponin I3, cardiac type)
- IL17A (interleukin 17A)

Gene list: Viral myocarditis
